Gene list: COLLAGEN BIOSYNTHESIS AND EXTRACELLULAR MATRIX ORGANIZATION
Species: Homo sapiens
Database: Enrichr library CM4AI U2OS Protein Localization Assemblies
Set type: subunits of a protein complex or assembly
Resource: https://cm4ai.org/

Genes (14):
C1QTNF1, COL11A1, COL12A1, COL16A1, COL4A2, COL5A1, COL8A1, COLGALT1, COLQ, MAP3K6, MMP2, P3H2, P4HA1, ZNF451
